Set: ABACAVIR
Species: Homo sapiens
Database: Harmonizome dataset DGIdb Drug Targets 2026
Link: https://dgidb.org/results?searchType=drug&searchTerms=ABACAVIR
Set type: drug
Association: protein-drug associations by data aggregation and curation
Measurement: association by data aggregation

Genes (11):
LTB, HLA-B, LST1, ADH1A, LTA, ADK, HLA-DQB1, ABCC3, ABCC2, ABCC1, HLA-DRB1
